# lateral medial fascicle

Organism: Drosophila melanogaster
Source: FlyBase phenotype annotations (phenotypic class, or the anatomical structure affected)

A transverse axon tract in the protocerebrum which is connected to the inferior lateral protocerebrum, the ventro-lateral protocerebrum and inferior medial protocerebrum.

Genes whose perturbation gives this phenotype (1):
- tutl (turtle): tutl<01085> PMID:19686588

Identifier: FBbt:00007081
Synonyms: l m fasc
Parent terms: is a fascicle; part of adult protocerebrum
